Organism: Homo sapiens
Source: Harmonizome dataset DepMap CRISPR Gene Dependency
Set type: cell line
Association: gene-cell line associations by sensitivity of cell line to gene knockdown
Measurement: relative cell proliferation

Genes (1453):
IKZF2, ELK4, IRAK2, TOGARAM1, TNFAIP8, NFKBIZ, S1PR1, IRAK1BP1, RAP2C, LTA, METTL21A, BACH2, PTGER4, TNFRSF4, INCA1, KCTD8, C9orf40, R3HDM1, SLC36A2, PPP1R3D, ROBO1, BATF, IRF2BPL, MKNK2, UBASH3A,
POLM, REL, GATA4, CHAC1, EGR1, FREM1, FSTL3, CELF2, AGPAT5, FCRLB, TATDN3, TMEM154, H1-3, TSPYL4, CFAP52, KRTAP13-1, ACOX3, ESRRB, SLC27A2, AP3B2, RASL11B, SS18, PRAG1, PCMT1, AP3S2,
APOBEC3A, TAP1, HILPDA, MYL5, HES4, B4GALT6, USP50, MESP2, DLK2, DGUOK, ADAMTS16, TNRC6C, FBXO45, NFKB1, LY6G5C, ECI2, RAB11FIP2, CORO1A, TMEM151B, CELF6, FBXO21, PRRX2, RAB31, CRTAP, TTC33,
GPR132, IL1A, CPE, DLG4, EMC9, ZNF296, TCEAL4, ARG2, SHPK, POM121L2, CCNO, ZNF776, GPRC6A, SYNJ1, FASLG, STK36, H3C2, RCHY1, DHRS1, MSH3, TNFRSF18, DIRAS3, CDCA4, MYD88, ADORA2A,
SAMD15, MFAP4, EPS8L2, PDZRN3, RAX2, BCAS4, CD320, CATSPER4, TPD52, CCR2, CEACAM16, POU1F1, GNG4, ZSWIM7, VASH1, RFX6, NLRP6, BACE1, ANP32A, CCR6, SLC35D1, DAGLA, SNURF, CA4, MALSU1,
PTGR3, ZNF22, VAMP1, FGF17, PDF, NADK2, NCLN, SYNGR2, XPA, ANKRD42, NOVA1, PYGL, NEB, BCL3, JMJD7, SMIM29, GLUD1, ATP9A, FEV, TRDMT1, UHRF2, ARMC2, ANKS1B, SLC6A16, LSM14B,
PNMA1, SDHAF4, XKR6, TNFSF8, GMCL1, PPP1R14A, DTWD2, ZC2HC1C, IKBKB, TST, FRG1, NFKB2, SLC75A1, CHST2, BBX, CCR5, CAPN12, TUSC3, CDK19, MLH1, ALDH1B1, LMF2, RIN3, DYNLT1, MND1,
CHURC1, SLC22A2, SEMA4B, PAOX, TACSTD2, ALDH18A1, RAB2B, FZD9, STK17B, CFAP418, CRIP2, SLC29A4, CD68, TNFAIP6, PBK, TNNI3, L3HYPDH, LNPK, TMEM41A, FAM120B, ARMH3, FGD4, TMED9, PDLIM5, ZP3,
GFPT2, IL9, CIC, PITPNM3, TAPBP, MCU, SAYSD1, BAIAP2, UNC5CL, BHMT, PRMT8, GPR137C, SDCBP, GIGYF1, PTGER3, DDB2, CNDP1, CLTB, P2RX4, CACNG4, C16orf54, CLIC1, SRPK1, RUNX3, MYBPC1,
COQ10A, GON7, H4C4, SAAL1, ARHGEF26, FGF2, TBC1D12, OR8D4, TAGLN, HAT1, TCEANC, HOXB3, RSPRY1, DGCR6L, PCOLCE, MAPK13, DBI, FN1, SIGLEC10, NDUFA12, LRCH3, TXNL1, GATD3, SLC22A23, BCL2A1,
CAMKMT, HAVCR2, INO80E, KAT2B, STIM2, ANKRD22, BPIFB6, MYO5A, ARL13B, AKR7A2, PRODH2, SCML2, IGSF9, XKR7, C22orf23, ZNF628, CAAP1, PLAUR, CHRNA1, MRFAP1, VIM, CALHM5, CYBC1, TRIM56, BMP7,
OAZ1, KLHL25, GALNT2, DPH7, PXDC1, NPTXR, DMBT1, ZSCAN16, LETMD1, COL9A2, EVL, HGH1, ZBTB45, B4GALT1, CYTH4, CEP85L, PIGO, ADRA1B, TEC, H2BC14, PSMB10, ABI2, IL36G, MAP3K6, SMCR8,
SENP1, QDPR, EDARADD, RBBP7, DEPDC1B, H1-4, PHF13, FOXJ3, ATP1B4, MSI1, NPM3, GALNT4, NDUFS6, SSC5D, LARP6, RS1, SYCN, GAPVD1, FCHO1, CEMP1, SLAIN1, TIE1, LRRC34, FAM241A, TMEM164,
RAB25, HS3ST1, RHEBL1, CLDN7, DSG3, MKRN2, EFNA4, ADIRF, IQSEC1, HACD2, PLK3, H2BC10, CLIC5, RNF185, TIGIT, CHRDL2, IL6ST, ADAMTS18, VAT1, DHRS9, ADCY9, TTL, SNX18, IGFBP1, FAH,
OR2T35, HBEGF, TRIP6, FBXO36, CREG2, MATN3, COQ10B, CXXC5, ATPSCKMT, CA7, PDC, TRIM35, FGD6, IL15RA, DRC11, CST9, DCAF10, ATP1A4, GOLGA7, H3C7, IL17RC, FBXO4, EHBP1L1, C22orf39, MATCAP1,
NTF4, DPPA2, UCK1, DAGLB, SETX, MZT2B, PRKCD, FLT4, BBS2, ZNF211, CFAP221, PHC2, ADAT1, FCHSD2, GDF11, ANKRD33B, PHKB, ANXA2R, CIDEB, GABRD, ADCY3, PEX7, ANKRD16, NRL, TCFL5,
VEGFA, EPM2AIP1, TMEM245, CCND2, CCNG1, PLA2G2D, FRMD1, ERG28, SLC60A2, HES7, FGFBP3, TMEM214, KICS2, BTG2, SLC2A9, PPP3CA, SLC35E3, ZNF518B, NRM, SGCG, MGST3, SHMT2, UPK3A, TRAF1, GKN1,
KLHL13, IL6R, HSPA4, SNAP91, RBM44, CNIH3, SRD5A3, OR52E4, ZNF786, CCDC184, NCOA1, ERAP2, OR2B6, TOR1AIP1, PKD2L2, KLHDC9, AGPAT4, REPIN1, H1-10, TNN, LIN7B, BTBD9, STX10, AHR, FBN2,
ME2, RBL2, PIK3IP1, TMEM239, AIF1, SGPP2, SH3GL1, BEAN1, MIEN1, REX1BD, WNT8A, RRAGB, CPSF4L, OMG, TIGD6, IRF4, SETD9, GRIK5, PRXL2A, MYH2, SHE, AMFR, KCNMA1, SPRED1, SNX32,
VXN, GPA33, SGPP1, PAPSS1, RNF150, SEMA3D, FBRSL1, EIF4EBP1, TAS2R4, RAB5IF, THEM4, HPS1, CTNS, YIPF6, TPM1, KLK1, SNX12, CLDND1, RNF34, H3C12, DRAM2, RNF138, OVCA2, RBP5, CCL3,
SIX4, SOS2, CACNA1I, BMF, ALDH1A3, TMEM100, GOLM2, H4C13, PIK3CD, HCRT, PCDH20, DUSP19, CHUK, PLEKHM3, ACSL4, FBLN5, MIF, MTMR12, CPNE2, PGBD1, RLBP1, CEP72, ETS2, SERINC4, NSD1,
CNPY4, LIMK1, BSCL2, CDK20, USP15, ETV1, TMEM59, SSH2, NRAS, RNF130, PLA2G4D, CYP1A1, PLAT, BCAS3, NPHS1, SELENOW, TRIM32, ZNF469, PPP1R21, SLC7A14, ANXA11, ZNF695, WFDC1, ABCD4, RNF122,
AGPS, ALOXE3, MATK, FADS2, MTHFS, RAB33B, TMEM184C, NPFF, WRAP53, TMEM18, ZFYVE1, STS, LBHD1, SPTY2D1, SESN3, NAT1, MIOX, SYT16, MRFAP1L1, MPPED1, WASHC5, TNP1, ROBO3, CARNS1, TRAFD1,
CYP4F2, SLC11A1, RBM34, PRKAB1, SEL1L3, WASHC3, JAKMIP3, SPINT1, SLC27A5, ZNF417, ASCL1, IWS1, WDR83OS, CD109, PADI3, COQ9, FNDC11, SNX11, KLHL28, SLC25A27, CHD6, PANX3, TRIM9, HLA-A, TERF2IP,
LPO, EGFL8, COBLL1, ADGRF3, WSCD2, PRDM12, KCTD18, TRIM34, MAPRE2, LRRCC1, ENDOD1, PEDS1, LAMB3, RTL4, OR6Y1, SCARB2, FAR1, PTRH1, H3C1, F3, TMEM125, BRD1, AKAP13, SULT1E1, KLHL9,
CIMAP1D, SLC25A1, CPXM2, ZDHHC9, CRACR2A, UBXN7, ITGAL, RNASE10, ZBTB21, OR8B12, ELOVL5, ITSN2, JUND, JOSD1, CD80, STK17A, TRIOBP, TMEM243, MMP26, IL24, VTCN1, RD3, FBLN7, UBQLN1, MOG,
C19orf12, OR2C1, ADGRE2, FSD1L, CNR2, NAT14, ATOSA, ZNF587, POU6F2, AFF3, NID1, NTF3, APOC3, RAB11A, STK26, CSKMT, SAXO5, SLC26A8, LMAN2, BNIP3, SPATS1, RASGRF1, ACP4, BRK1, DTNBP1,
F11, FANCF, POU2AF2, PCDH15, NAB2, MTFP1, EXOC3L4, EEF1AKMT1, ASPH, KIF3C, NR4A1, CALU, GPR155, WNT4, PLEKHD1, FOXJ2, SYDE2, DMKN, SLC66A3, AIP, FANCG, CARD6, H4C16, NIM1K, MAOB,
PAGR1, PRAMEF1, KCNK6, EMX1, CTRB2, SLC16A13, MAZ, TENT5D, PTOV1, CDC42EP4, BCL2L12, BHLHE23, RET, ELOA, DUSP22, NCOA3, RNF19B, SPACA1, ANGEL1, MPND, PBX2, R3HDM2, SGPL1, TMEM192, FEZ2,
COMMD7, FARP2, FRMD6, H3C4, PDX1, FGF6, RAB5A, HNRNPLL, TCF15, CHID1, PGPEP1L, NEMP2, SREBF2, KISS1R, CHM, CNNM1, CHRM5, KLK12, CSF1R, MRGPRX4, CAMK1, TMEM62, SNX9, AP1M2, SPHK1,
PLA2G3, BHLHE22, KIAA0319, WASHC2C, MFSD11, TRIM52, RBM38, TMEM179, SLCO4A1, SYNPO2L, C9, KCNH3, ARPIN, LAMA2, GGT7, MTHFD1L, PLEKHA1, NCOA2, TMEM225, TMEM205, CLCN2, MCCD1, MBNL1, ULK3, KLLN,
RSPO1, TBC1D1, ADSS1, PTP4A3, CREBZF, ZNG1A, NR2F6, EMC6, CYSRT1, DEDD2, ACD, PIGL, IRS4, PRSS1, MYOM1, ATRX, ZNF503, COLEC12, FAM135A, MYEF2, PIN1, POU2F1, BST1, MAP10, DYNLRB2,
CEMIP, FIBP, OR5AU1, HSPB2, CDON, LRP2BP, MSS51, OGA, ZNF714, QKI, YWHAH, CDKAL1, CCDC51, VWF, TAPBPL, OR5L2, IFT70A, PPP2R1B, TBC1D23, APAF1, TRIM45, RASAL3, MTMR4, AP4S1, PSMD9,
SLC22A7, DLX1, ZNF284, DNPH1, PEAK3, CACYBP, ZNF132, CCL3L3, IGF2BP3, PEX1, H4C5, SCGB1D1, SGCE, GALM, NXPE3, TJP3, ABI1, PXDNL, PRKAA1, GNG10, C2orf76, CNIH4, AMDHD1, SLC41A3, SLC23A3,
FAM162B, COMMD6, HNRNPUL2, COPS9, KRTAP12-3, EPC1, DOK7, YJEFN3, RPS6KA6, NUP42, GPATCH2, SRM, SWSAP1, MGMT, FAM78A, PRKCB, APBB1, HPSE2, MUC1, PGAP3, CLEC12A, METTL23, ITGA6, KIAA2013, PYCR1,
RAB12, FBXO22, EEF1AKMT2, RHPN2, TMEM254, ITPKA, ZNF683, DACH2, SCFD2, KCNE1, RAB8B, PEX26, MARCHF2, ALAS1, QRFPR, MXD1, SEC24A, SLC35F5, PLPP4, OR5H2, VCPKMT, C1orf35, LRPAP1, SSR1, TRMT61B,
ADGRA3, SPEG, MFRP, IAH1, RAB13, SLC66A2, KBTBD4, SCAPER, ITPRID2, TYRO3, ZNF317, LHFPL4, GSTA4, PPP4R4, PCSK9, INSYN1, TUBG2, RIMS2, TSPAN1, LIPT2, ARHGAP1, PRR7, RAG2, APOL1, RSPH3,
ARV1, IKBKG, TMEM14C, MS4A4A, GOLGA7B, MTCH1, SEC62, RANBP17, CDYL, APOL2, USP24, EIF4EBP2, PLA2G4B, PLPP1, KCTD5, ARHGAP31, PGAP4, MAST1, FGF11, JUNB, TMX1, MTURN, NKX2-8, H2BC3, PPP1R3E,
FOXN3, MMP20, SPATA22, RIMKLA, GATC, THYN1, PPP1R36, LIPG, SLITRK2, GRID2, PDSS2, RSRP1, CDC37L1, PLIN2, ABHD2, GJC2, ACAP2, OSBPL5, GALE, GPSM3, MPZL1, KCTD21, DYNC1LI1, DUOX1, RCE1,
CREBBP, HOMER3, PCED1A, AQP6, OLFML3, SHKBP1, TEX29, PHLDA2, ISG20, ACSBG1, RAMP1, EVPL, MTHFD2, DHRS4, CPLANE2, CHGA, RHOXF1, NOS3, DSG4, CATSPERG, PDE8B, EED, TRIM36, MEDAG, PYROXD2,
H4C9, NT5C1A, CCDC27, C19orf84, MAGEH1, FOXK2, NICOL1, SEPTIN12, PGF, SIMC1, CBLN2, EID1, THBD, ELAC1, FYTTD1, H4C1, TMEM101, TEKT1, OPALIN, SIRT2, TTBK1, EFNB3, C2orf68, HARBI1, CETN1,
EPS8L1, CLEC4A, REEP6, FUNDC2, GRIN2A, NUDT7, NDFIP2, DFFA, DRAXIN, ALPL, MIER3, TET2, HLA-F, MED16, PSPH, H1-2, FGF23, MTHFD2L, OR52M1, BCL9L, CBFB, MMP17, TMEM87A, VCF2, PEX6,
RTN4, TECR, HOXC10, ENTREP3, CAMSAP1, SCO1, ZNF703, TRIM61, EIF4E2, C10orf53, PDXK, ACOT11, DTD1, ATP1B3, UBE2QL1, SLC30A9, THUMPD2, MDH2, BZW1, BORCS5, DNAJC3, H3C10, ANGEL2, TRAPPC6B, CENPX,
IQGAP1, DYNLT2, C16orf95, SCARB1, KIF19, FRZB, SOX7, TMIE, SHPRH, UBR3, ETFB, NAT9, TNFRSF10A, GALNT5, IRX4, JPT1, H2AC8, DEPDC1, ZNF385A, H3C11, SET, ZNF688, TLR10, PRUNE2, PLOD3,
OR10H1, OR10A2, TCL1B, PLLP, CSTA, PIM2, TRPM4, LURAP1L, TSFM, PLCL1, CENPF, STAT3, FANCC, PNPLA1, LAMC2, CFAP70, OR2T12, ZNF32, TGM7, ZBTB7A, ARL4C, KIF2C, ZBTB33, UBL4A, AWAT1,
DNAI4, UBN1, TVP23A, EPB41L3, DAZAP1, MEOX2, CCKAR, CDK2AP2, TRIM65, FAAP20, M1AP, ABCB6, TMEM147, BRIP1, ART3, CXCR4, LRRC56, SLC35D2, MBD3, CEACAM5, SLC6A15, FAM181A, NETO2, EPHB2, CSRP3,
SDF2L1, SLC14A1, ANP32E, EPHA3, ELAVL3, TCEA1, HINT2, TMEM50A, GMEB2, SLC22A13, AKIP1, IRX6, SIRPG, JRKL, FN3KRP, CIRBP, FCRL6, TIAM1, DSG2, DHRS13, ZNF747, RNASE13, AKIRIN1, OR51I1, CTSH,
USP6NL, PFKFB1, MOGS, NFKBIB, MPP7, COMMD8, TMEM161B, GABRR1, ZC3H6, SLC16A3, MRPS30, CAPRIN1, UGGT2, JPH1, PLPPR1, NUAK1, H4C3, PPM1D, DPY19L1, ZNF264, HHATL, RDH5, CADPS, AGRN, DHRS7B,
TNC, CCDC81, DES, FAHD2B, BFSP1, RBBP9, ABCD3, SFXN1, ALKBH7, ATF3, HNRNPA2B1, GLRX3, DBT, PDSS1, CD4, TRMT2B, HELT, AURKAIP1, H2BC17, HAND1, TMEM230, ANKRD37, LAMC3, RUNDC1, ZFYVE28,
ITK, BHMT2, LGALSL, A3GALT2, MYL7, TMPRSS4, NUP210, YPEL3, PDE4D, IFI44, CHST15, CD164, FANCL, TGM1, FH, EGLN2, CEP57, PLEKHN1, TMEM33, DIDO1, POLG2, H2AC7, OR1A2, CCRL2, NAALAD2,
MRTFA, NME8, WFDC9, ABHD15, ARMCX5, SETD1B, TNFRSF14, MKS1, YAF2, NTN1, PLEKHG4, PHF19, SSTR2, KCNS3, USP3, SELENOT, TTC22, CNBP, P4HTM, ADAMTS15, RGS13, TOMM40L, EFCAB12, GLIPR2, SCO2,
GPX1, SUB1, TRIM41, UGT1A7, UCHL5, RNASEL, HIVEP1, TLR2, SMG8, SPNS3, OR4D2, CLCC1, MT1X, CORO6, CCNL2, PIWIL1, SIVA1, TOPORS, F2R, SLC33A2, ANGPT2, ZNF93, CDH23, ZFP36L2, PTPRA,
LIN9, LGALS9B, ZBTB37, CRIP1, PLPP2, UBR1, PDP1, ILDR2, BLOC1S2, UBAP2, RABIF, YWHAG, ADRM1, BRMS1L, LGALS14, TCEANC2, FCGRT, NAPB, SYTL2, FAM161A, ARFIP2, POLD4, RAC3, SLC30A5, SIRT6,
SLC12A4, LAMA4, ANKRA2, H2AC11, CYB5D2, EZH2, SIGLEC11, DNAL4, MAPK3, PRRG1, TFCP2L1, RAB34, ZSCAN22, SLC25A41, DENND10, TEDC2, ARL6IP6, ADGRG4, NDUFA7, SYNE1, OR2G2, ZNF530, AVIL, SLC25A42, TOX,
KEAP1, TMEM235, CDK5, SETD2, DEDD, FAAP100, H2BC26, CHRNB1, ARMC10, PDE7A, C18orf54, SH3BGRL, VWA5B2, KMT5B, APH1B, E2F4, NECTIN2, TENM3, OR2T2, CYP7A1, ADORA1, KCND1, DACT3, ORM2, UGP2,
SHISAL1, ZNF775, GALNT12, CLK1, VWCE, IQCB1, ZNF580, ERBB4, JAG2, SCGN, ZDHHC17, ST3GAL2, SYTL3, ARL10, RPS6KB1, ACSL1, CACNB2, PLPPR3, MCF2, RPS6KA4, GET4, ACOT2, PTX3, PDCL, CNOT4,
CCN5, DALRD3, TRIM33, ARVCF, CDKL2, STYXL2, LYRM2, OR2H1, TFAP4, TNFRSF17, HEBP2, C1orf94, B3GNT7, LOXL1, SREBF1, NFKBID, CCDC85C, FAM219A, TMEM117, TNNC1, SRRM2, LCORL, ZBTB38, VOPP1, PPFIBP1,
TMOD4, OR9G1, SPACA4, RPS6KA5, CPLX3, C17orf58, GLOD4, MYCL, HEMK2, ZNF544, MYOZ2, KRTAP19-6, TPK1, SULT1C2, TESK1, SLC35E2B, CCDC110, NSMF, ALKBH2, OR5K4, TRPM8, ZNF554, GFOD2, SP5, TMEM222,
ZNF646, CST1, PRKAR1A

Set: C8166
T-Lymphoblastic Leukemia/Lymphoma cell line (Cancer Dependency Map)
Link: https://depmap.org/portal/cell_line/ACH-000206
